Relations of Homo sapiens GARRE1 in curated interaction databases, through Pathway Commons

GARRE1 interacts with ABI2 (IntAct/BioGRID) [PMID 28514442, 33961781]; ACBD5 (BioGRID) [PMID 34079125]; AGO1 (BioGRID) [PMID 29395067]; AGO2 (BioGRID) [PMID 29395067]; AGO3 (BioGRID) [PMID 29395067]; AGPS (BioGRID) [PMID 34079125]; ALG13 (BioGRID) [PMID 29395067]; ALMS1 (BioGRID) [PMID 29395067]; AMOT (BioGRID) [PMID 34079125]; ANKHD1 (BioGRID) [PMID 29395067]; ANKRD17 (BioGRID) [PMID 29395067]; APOD (IntAct/BioGRID) [PMID 28514442, 33961781]; ARHGAP32 (BioGRID) [PMID 29395067]; ASPM (BioGRID) [PMID 29395067]; BCAR1 (BioGRID) [PMID 29395067]; BICD2 (BioGRID) [PMID 28718761]; BRD1 (BioGRID) [PMID 31753913]; CAMKK1 (IntAct/BioGRID) [PMID 28514442, 33961781]; CAV1 (BioGRID) [PMID 29395067]; CCNF (BioGRID) [PMID 36114006]; CDC42 (BioGRID) [PMID 31871319]; CEP192 (BioGRID) [PMID 29395067]; CEP55 (BioGRID) [PMID 29395067]; CEP85 (BioGRID) [PMID 29395067]; CEP97 (BioGRID) [PMID 29395067].
GARRE1 interacts with CLU (IntAct/BioGRID) [PMID 28514442, 33961781]; CNOT1 (BioGRID) [PMID 29395067]; CNOT10 (BioGRID) [PMID 29395067]; CNOT11 (BioGRID) [PMID 29395067]; CNOT2 (BioGRID) [PMID 29395067]; CNOT3 (BioGRID) [PMID 29395067]; CNOT6 (BioGRID) [PMID 29395067]; CNOT6L (BioGRID) [PMID 29395067]; CNOT7 (BioGRID) [PMID 29395067]; CNOT8 (BioGRID) [PMID 29395067]; CNOT9 (BioGRID) [PMID 29395067]; CNTROB (BioGRID) [PMID 29395067]; CPEB1 (IntAct/BioGRID) [PMID 35140242]; CPEB4 (BioGRID) [PMID 29395067]; CRKL (BioGRID) [PMID 29395067]; CSPP1 (BioGRID) [PMID 29395067]; CUL3 (BioGRID) [PMID 35563538]; CYLD (BioGRID) [PMID 29395067]; DCP1A (BioGRID) [PMID 29395067]; DCP1B (BioGRID) [PMID 29395067]; DNAJA1 (BioGRID) [PMID 29395067]; DNAJA2 (BioGRID) [PMID 29395067]; DOCK4 (BioGRID) [PMID 29395067]; DUSP16 (BioGRID) [PMID 33961781]; DYRK1A (BioGRID) [PMID 29395067].
GARRE1 interacts with EIF4ENIF1 (BioGRID) [PMID 29395067]; ENTR1 (BioGRID) [PMID 29395067]; FAM120C (BioGRID) [PMID 29395067]; FAM184A (BioGRID) [PMID 29395067]; FAM193A (BioGRID) [PMID 29395067]; FAM83H (BioGRID) [PMID 29395067]; FBXW11 (BioGRID) [PMID 25515538]; FHIP1B (IntAct) [PMID 34882091]; FUBP3 (BioGRID) [PMID 29395067]; GIGYF1 (BioGRID) [PMID 29395067]; GPBP1L1 (BioGRID) [PMID 29395067]; HELZ (BioGRID) [PMID 29395067]; IGF2R (BioGRID) [PMID 29395067]; IQCC (BioGRID) [PMID 29395067]; KANK2 (BioGRID) [PMID 29395067]; KIAA1671 (BioGRID) [PMID 29395067]; KIF14 (BioGRID) [PMID 31586073]; KIF7 (BioGRID) [PMID 29395067]; KRBOX4 (IntAct/BioGRID) [PMID 26496610]; LAMTOR1 (BioGRID) [PMID 34079125]; LDHB (BioGRID) [PMID 29395067]; LSM14A (BioGRID) [PMID 29395067]; LZTS2 (BioGRID) [PMID 29395067]; MAGED1 (BioGRID) [PMID 29395067]; MARK1 (BioGRID) [PMID 29395067].
GARRE1 interacts with MARK2 (BioGRID) [PMID 29395067]; MARK3 (BioGRID) [PMID 29395067]; MEX3B (BioGRID) [PMID 29395067]; MKRN2 (BioGRID) [PMID 29395067]; MKS1 (IntAct/BioGRID) [PMID 26638075]; MOV10 (BioGRID) [PMID 29395067]; MPHOSPH9 (BioGRID) [PMID 29395067]; MUCL1 (IntAct/BioGRID) [PMID 28514442, 33961781]; MYH13 (IntAct/BioGRID) [PMID 26496610]; N4BP2 (BioGRID) [PMID 29395067]; NCKAP1 (IntAct/BioGRID) [PMID 28514442, 33961781]; NME7 (BioGRID) [PMID 29395067]; NOTCH2 (BioGRID) [PMID 29395067]; NUDT19 (BioGRID) [PMID 29395067]; NUP54 (BioGRID) [PMID 29395067]; OBI1 (BioGRID) [PMID 29395067]; PAN2 (BioGRID) [PMID 29395067]; PAN3 (BioGRID) [PMID 29395067]; PATL1 (BioGRID) [PMID 29395067]; PHIP (BioGRID) [PMID 31753913]; PLEKHG1 (BioGRID) [PMID 29395067]; PRRC2A (BioGRID) [PMID 29395067]; PRRC2B (BioGRID) [PMID 29395067]; PUM1 (BioGRID) [PMID 29395067]; R3HDM2 (BioGRID) [PMID 29395067].
GARRE1 interacts with RAB35 (BioGRID) [PMID 34079125]; RAC1 (BioGRID) [PMID 31871319]; RAC2 (BioGRID) [PMID 31871319]; RAC3 (BioGRID) [PMID 31871319]; RB1CC1 (BioGRID) [PMID 34226595]; RC3H1 (BioGRID) [PMID 29395067]; RHOB (BioGRID) [PMID 34079125]; RHOG (BioGRID) [PMID 31871319]; RYBP (IntAct) [PMID 34316702]; SAMD4A (IntAct/BioGRID) [PMID 29395067, 36931259]; SAMD4B (BioGRID) [PMID 29395067]; SCYL2 (BioGRID) [PMID 29395067]; SEC16A (BioGRID) [PMID 29395067]; SEC23B (BioGRID) [PMID 29395067]; SEC24B (BioGRID) [PMID 29395067]; SFN (IntAct/BioGRID) [PMID 36931259]; SHROOM1 (BioGRID) [PMID 29395067]; SIK2 (BioGRID) [PMID 29395067]; SIPA1L2 (BioGRID) [PMID 29395067]; SLC6A15 (BioGRID) [PMID 29395067]; SMAP2 (BioGRID) [PMID 29395067]; SMG5 (BioGRID) [PMID 29395067]; SMG7 (BioGRID) [PMID 29395067]; SORBS1 (BioGRID) [PMID 29395067]; SP100 (BioGRID) [PMID 31753913].
GARRE1 interacts with SPATA2 (BioGRID) [PMID 29395067]; SPRY4 (BioGRID) [PMID 29395067]; STEAP3 (BioGRID) [PMID 29395067]; STIL (BioGRID) [PMID 29395067, 34079125]; STXBP4 (BioGRID) [PMID 29395067]; SYNE3 (BioGRID) [PMID 34079125]; SYNM (BioGRID) [PMID 29395067]; TBK1 (BioGRID) [PMID 29395067]; TBKBP1 (BioGRID) [PMID 29395067]; TCHP (BioGRID) [PMID 29395067]; TDRD3 (BioGRID) [PMID 29395067]; TELO2 (BioGRID) [PMID 29395067]; TNIP2 (BioGRID) [PMID 29395067]; TNKS1BP1 (BioGRID) [PMID 29395067]; TNPO2 (BioGRID) [PMID 29395067]; TNRC6A (BioGRID) [PMID 29395067]; TNRC6B (BioGRID) [PMID 29395067]; TNRC6C (BioGRID) [PMID 29395067]; TRAF5 (BioGRID) [PMID 29395067]; TRIM24 (BioGRID) [PMID 35803934]; TRIM27 (BioGRID) [PMID 29395067]; TRIM66 (BioGRID) [PMID 31753913]; TRIP6 (BioGRID) [PMID 29395067]; TTC17 (BioGRID) [PMID 29395067]; UBAP2L (BioGRID) [PMID 29395067].
GARRE1 interacts with UNC93B1 (IntAct/BioGRID) [PMID 30833792]; UNK (BioGRID) [PMID 29395067]; USP54 (BioGRID) [PMID 29395067]; VIRMA (BioGRID) [PMID 29507755]; WDCP (BioGRID) [PMID 29395067]; WDR5 (IntAct/BioGRID) [PMID 26496610]; YTHDF2 (BioGRID) [PMID 29395067]; YTHDF3 (BioGRID) [PMID 29395067]; YWHAB (IntAct/BioGRID) [PMID 24255178, 35271311, 36931259]; YWHAE (IntAct/BioGRID) [PMID 36931259]; YWHAG (IntAct/BioGRID) [PMID 35271311, 36931259]; YWHAH (IntAct/BioGRID) [PMID 29395067, 36931259]; YWHAQ (IntAct/BioGRID) [PMID 36931259]; YWHAZ (IntAct/BioGRID) [PMID 35271311, 36931259]; ZC3H7A (BioGRID) [PMID 29395067]; ZFP36 (BioGRID) [PMID 29395067].